Pathway: spermine metabolic pathway
Species: Homo sapiens
Database: Rat Genome Database Pathway Ontology annotations
Description: Polyamine metabolism plays important roles in a number of cellular processes. Spermidine and spermine are formed in two consecutive reactions carried out by distinct enzymes that employ the decarboxylated form of AdoMet as an aminopropyl donor.
Identifier: PW:0000216
Parent terms: is a polyamine metabolic pathway
Evidence codes: EXP inferred from experiment; ISO sequence orthology; ISS sequence or structural similarity; TAS traceable author statement

Genes annotated directly (7):
- ODC1 (ornithine decarboxylase 1): EXP from SMPDB; ISO PMID:1415709; ISO PMID:2292587; 1 more
- MAT2A (methionine adenosyltransferase 2A): EXP from SMPDB
- SAT1 (spermidine/spermine N1-acetyltransferase 1): ISO PMID:2292587
- MAT2B (methionine adenosyltransferase 2 non-catalytic beta subunit): EXP from SMPDB
- AMD1 (adenosylmethionine decarboxylase 1): EXP from SMPDB; ISO PMID:10712236; ISO PMID:1415709; 1 more
- SRM (spermidine synthase): EXP from SMPDB
- SMS (spermine synthase): EXP from SMPDB; TAS PMID:23073625; ISO PMID:2292587
